Organism: Homo sapiens
Source: Enrichr library DisGeNET
Set type: genes associated with a disease
Resource: https://www.disgenet.org

Genes (48):
- SOAT1 (sterol O-acyltransferase 1)
- DEFB4B (defensin beta 4B)
- ELOVL4 (ELOVL fatty acid elongase 4)
- S100A1 (S100 calcium binding protein A1)
- CA6 (carbonic anhydrase 6)
- AR (androgen receptor)
- ESR1 (estrogen receptor 1)
- TGFB2 (transforming growth factor beta 2)
- VDR (vitamin D receptor)
- MUC1 (mucin 1, cell surface associated)
- TGFB3 (transforming growth factor beta 3)
- IFNG (interferon gamma)
- PTGDS (prostaglandin D2 synthase)
- LGALS3 (galectin 3)
- HPGDS (hematopoietic prostaglandin D synthase)
- THBS1 (thrombospondin 1)
- POMC (proopiomelanocortin)
- MUC5AC (mucin 5AC, oligomeric mucus/gel-forming)
- NLRP6 (NLR family pyrin domain containing 6)
- BDNF (brain derived neurotrophic factor)
- ICAM1 (intercellular adhesion molecule 1)
- IL18 (interleukin 18)
- TNF (tumor necrosis factor)
- SFTPD (surfactant protein D)
- IL1A (interleukin 1 alpha)
- S100B (S100 calcium binding protein B)
- BRCC3 (BRCA1/BRCA2-containing complex subunit 3)
- MAP2K7 (mitogen-activated protein kinase kinase 7)
- IL1B (interleukin 1 beta)
- NLRP3 (NLR family pyrin domain containing 3)
- SPRR1B (small proline rich protein 1B)
- TGM2 (transglutaminase 2)
- MMP9 (matrix metallopeptidase 9)
- PTGS2 (prostaglandin-endoperoxide synthase 2)
- CREB1 (cAMP responsive element binding protein 1)
- JAG1 (jagged canonical Notch ligand 1)
- EFNA5 (ephrin A5)
- TGFBR2 (transforming growth factor beta receptor 2)
- DNASE1 (deoxyribonuclease 1)
- CXCL8 (C-X-C motif chemokine ligand 8)
- ACAT1 (acetyl-CoA acetyltransferase 1)
- EGFR (epidermal growth factor receptor)
- TGM1 (transglutaminase 1)
- DEFB4A (defensin beta 4A)
- CCL2 (C-C motif chemokine ligand 2)
- CASP8 (caspase 8)
- PAX6 (paired box 6)
- BMP6 (bone morphogenetic protein 6)

Gene list: Dryness of eye
